MKKS-related ciliopathy
Homo sapiens, GenCC gene-disease validity submissions

Identifier: MONDO:1040050

Genes (1):
- MKKS (MKKS centrosomal shuttling protein): definitive (autosomal recessive, ClinGen) PMID:10973238 PMID:10973251
